Organism: Mus musculus
Source: MSigDB 2026.2.Mm, Mammalian Phenotype Ontology

Members (8):
Arcn1, Chd7, En1, En2, Gabrb3, Lmx1a, Msx2, Npc1

Gene list: MP_ABNORMAL_CEREBELLUM_POSTERIOR_LOBE_MORPHOLOGY
any structural anomaly of the region of the cerebellum that is posterior to the primary fissure and anterior to the posteriolateral fissure
Exact source: MP:0009962
